Organism: Bos taurus
Source: Gene Ontology annotations
Aspect: biological process
Evidence codes: IEA electronic annotation

Genes annotated directly (1):
- TRPA1 (transient receptor potential cation channel subfamily A member 1): involved in, IEA

GO term: cellular response to food
Any process that results in a change in state or activity of a cell (in terms of movement, secretion, enzyme production, gene expression, etc.) as a result of a food stimulus; food is anything which, when taken into the body, serves to nourish or build up the tissues or to supply body heat.
Identifier: GO:0071240
Parent terms: is a response to food; is a cellular response to chemical stimulus
